Nucleolus
Homo sapiens, Harmonizome dataset COMPARTMENTS Experimental Protein Localization Evidence Scores 2025

A small, dense body one or more of which are present in the nucleus of eukaryotic cells. It is rich in RNA and protein, is not bounded by a limiting membrane, and is not seen during mitosis. Its prime function is the transcription of the nucleolar DNA into 45S ribosomal-precursor RNA, the processing of this RNA into 5.8S, 18S, and 28S components of ribosomal RNA, and the association of these components with 5S RNA and proteins synthesized outside the nucleolus. This association results in the formation of ribonucleoprotein precursors; these pass into the cytoplasm and mature into the 40S and 60S subunits of the ribosome. (Gene Ontology, GO_0005730)

Link: http://purl.obolibrary.org/obo/GO_0005730
Set type: cellular component
Association: protein-cellular component associations by integrating evidence from experimental studies
Measurement: association by data aggregation

Genes (1000):
RRP1B, NOLC1, KRI1, UTP6, GNL2, EBNA1BP2, FTSJ3, PES1, DDX56, SRFBP1, DDX50, NOP58, EXOC4, CFAP97, TCOF1, MKI67, ZNF507, NIFK, GNL3, UBTF, POLR2F, NPM1, CCDC137, ZNF800, DNAJC5,
RAD51, GINM1, RSL24D1, PM20D1, NOL8, TMA16, NOP16, SURF2, TBL3, USP36, LRRC23, BMS1, BYSL, MPHOSPH10, POLR1F, USF3, NOM1, BPGM, TRIM52, IFI16, DMXL1, SLC35F4, TPGS2, CDHR3, RSL1D1,
ZSCAN1, SUPT20H, NOC2L, NOP56, ETV4, URB1, RPUSD3, SLC67A2, TNFAIP1, NSMAF, SCG2, BARX2, DDX18, GPX7, GARIN5A, CCDC59, PELP1, KRR1, AKAP4, SUB1, DCXR, CCDC86, ZCCHC7, LRRC71, POLR1G,
ZNF687, TTF1, GPATCH4, EXOSC9, RESF1, KNOP1, ZNF142, NOP2, FBXO32, SETMAR, NOL10, CCDC136, BRF2, EML3, CRBN, FMR1NB, ACTL6B, LHFPL6, POLR1A, DDX24, ANKRD40, SYNJ2, IP6K1, USP35, ODF2L,
MUS81, DNTTIP2, MEOX1, FBXW11, TMOD2, PLPP4, WDR74, HDHD3, NKRF, ZNF837, RIMKLA, NDE1, PDCD11, INTS4, GTPBP4, FGF5, CTSB, SPATA32, HEATR1, ACTL9, CDKN2A, NOL7, CRYL1, OSCP1, WDR3,
ANKRD1, SETD7, SLC10A7, PCGF5, HMGXB3, PUM3, MRM2, LSM14B, ARHGAP11A, RRP8, NFKBIE, NSRP1, DCAF1, GPBP1, BCLAF1, DKC1, SMARCA4, XRN2, ZNF519, MAOB, CC2D1A, BRIX1, NOP14, THYN1, ZZZ3,
NOP53, DDX23, CSRNP3, ACAP2, SURF6, FAM131A, SMARCA5, GNL3L, LARP4, CRIPT, SELENBP1, PEX14, CD2, BEND7, IDH3G, PHACTR2, SPATS2L, CCM2, SUPT16H, MAGED2, BTBD10, YBX2, MSL3, MED12L, INO80C,
URB2, ZNF146, PGC, DDX52, NDRG4, RPS3A, GRWD1, ZNF106, FAM193B, MARCKS, EWSR1, ZC3H14, DDX55, ARFGAP2, EXOSC10, NACC2, PWP1, KBTBD7, RBM28, ZNF275, FAM111A, ZNF593, KLK10, ZCCHC10, CTTNBP2NL,
GAR1, MRPL40, TBC1D20, PELO, FHIT, SNX15, IQSEC1, EN1, RNASE7, CENPH, MAP2K5, TPCN2, TRIM41, PNKP, RPL34, UBE2T, CCT5, NOL6, ATXN7L2, TNNI1, ZNF668, SDR9C7, RRN3, LURAP1L, PTMS,
MCM10, DDX47, RBM34, KDM4A, SOCS4, RPF2, IQGAP3, ARMC9, TOP1, LPIN1, HS1BP3, VGLL4, RRS1, SELENOF, COIL, TERF1, SIMC1, RNF111, RDM1, ARID5A, NCF2, ABHD10, TRMT1L, NVL, MRPL17,
MED12, H1-10, CCDC106, NSUN5, TOP2A, PFDN2, TSPOAP1, TMEM79, PON3, USP28, KIF18B, CSKMT, ATP9A, NUFIP1, FAM3A, MLH1, BRWD1, NLK, USO1, HMGB3, SFR1, NXF1, RRP15, SERGEF, IPO4,
LYAR, ZFHX4, KBTBD2, PHF6, MPND, MAPKBP1, RNF115, LRRC47, DNAJC21, AK8, SYTL3, PAPSS1, UTP18, TRAF6, SDAD1, DCLRE1A, HMGN2, FOXA1, UBLCP1, METTL5, CCDC88C, RPL10A, H1-2, RREB1, TIAM2,
YAP1, KDM2A, SPTY2D1, NUB1, GLCCI1, RPL19, ZNF652, RAB29, PHF3, ABHD3, TMEM37, LEO1, SMG6, INPP5J, CRELD1, SMARCB1, MAP3K9, MCOLN3, PPP2R3A, RPL26L1, CCDC148, REXO4, INO80E, UBXN6, LZTS1,
USP44, RPL26, IRS1, TLE1, TPPP3, ERICH1, TMEM143, MRPL53, MRPL3, APBA2, RNF157, AGAP2, DDX10, CMSS1, PRDM1, EHBP1L1, LRCH2, OGDHL, RPS11, PNPLA3, MYC, DPYSL2, HJURP, ADORA1, SPPL2A,
RPL7L1, ADAR, HINT2, TFPT, MYBL1, RBM19, TSPYL1, TIGD1, POLR1E, EMC2, RBMX2, SH3TC1, ZC3H15, CKAP5, PPCS, SS18L2, CLASP2, ECHDC3, NUSAP1, NTMT2, KIAA2012, COG7, RPS6KA6, NBEAL1, PRMT7,
LRWD1, APOL6, TXNRD1, LRRC41, ERGIC2, ILF3, SLC35F3, TAF4B, FANCA, PWP2, RPAP2, DCTN3, LRP5, UBE2R2, PPP1R14A, COQ5, FOXJ2, RPL8, TBC1D13, EDN1, TBCA, BARD1, MAP4K5, PITX1, MYO10,
PRDM10, MON2, TTLL1, SMIM8, SNX7, TCHHL1, PITPNM3, TSG101, LDOC1, EIF2B5, TMA7, E2F1, ATP6AP2, ZBTB16, TEX264, VGLL3, ZNF77, DMAC2, SEPTIN5, BMAL2, EIF2S2, ENOPH1, VRK1, AXIN1, SEPTIN7,
RSRC2, DCTN6, CDCA8, DNAJC28, HIRIP3, DIAPH2, MDN1, COA4, SMPDL3A, MRPL4, SRP72, CAGE1, TSEN15, PHF12, SAMD15, FAM204A, TTC27, MRPL13, ZNF428, MTCL2, TMX1, OLFM1, SUZ12, THBS3, TMEM131L,
THUMPD3, DHX9, MRPS9, CCDC24, PLK4, TSPYL6, SDE2, FAAH2, DGAT1, NOC4L, MCEE, ATP6V1G1, ZNF71, GET3, TFAP2C, DEPDC1, IL37, NRG2, DDA1, HELZ, CLDND1, EFCAB7, CDCA7L, RAB8A, ZNF397,
CA13, TRMT5, CDV3, MAF1, FSTL5, NRIP1, KLHDC4, TSR2, RPL5, VAX1, DTWD1, AKAP11, EXOSC5, TULP3, EEF1B2, SUCO, DHRS3, DEAF1, DSCAM, PPP1R7, PAIP2B, RPP38, RPS19BP1, ANKEF1, RETSAT,
ANGPT4, STARD7, SPC24, GRAMD1B, KMT5A, WDCP, VPS50, CFAP36, PRRC2C, CSTB, ATXN2, SLC6A15, HGD, SIRT7, SIRT2, TOX4, TERB2, WDR55, FOXM1, FKBP15, CDC42EP3, ZNF415, CCDC171, KCNN4, C2CD4B,
SNAPC5, PFKL, PAGE1, ATAD1, RPL9, ZNF787, TCEA1, DFFB, SNRPB2, PPDPF, ATXN1L, PSPC1, TLCD2, PRSS23, MYL5, ETV6, THSD4, ZNF692, CCDC34, NAA10, ZNF239, APTX, ESRRA, PJA1, DCUN1D5,
LARS2, ZNF75A, GSTM3, PCDHB5, FIGNL1, DUS3L, NEK1, PUS7L, NPR1, ZNF16, CAMK4, CCDC110, DDX49, FEZ2, RNMT, CRACR2A, MIS18BP1, PGRMC1, METAP2, GATA3, TAF13, CYB5D1, CEP85, TTK, GTF2B,
RBL2, SPRY3, ADPRHL1, NFIB, TUT4, FBXW10B, SRP54, BCAR1, PPIB, KALRN, VWA5A, GCLC, IPMK, ZMYM4, FAM13A, GEMIN2, N4BP1, MOB2, ZBED5, NCKAP5, HOMEZ, ANKRD49, BORA, ZEB2, ZNF280C,
SPATA2, TRDMT1, USP37, ANKS6, TREX1, PSMD10, FLOT2, PARN, NPM2, NKIRAS2, ZNF276, NBAS, NGDN, SGMS1, TRAF4, CHD3, HES6, HEATR3, ING3, DOK7, PTDSS2, PCSK7, SNRPA, DYNC1I2, PHF2,
ZFAND2B, FAM161A, RCOR3, GON7, SCAND3, SOS1, AKR1A1, ING1, CD2AP, EZR, ATP2C1, PPFIA4, ALAS1, CTSV, MXRA8, DAB2, CERCAM, SMOX, EVC, ENSA, TRA2A, ABCF2, MICALL2, SEPTIN2, METTL25B,
CCBE1, MMP9, LBX2, LRRC7, KANSL3, ORC4, MRTO4, STAC3, PTPN11, PHAX, FKBP14, PLTP, TMEM242, VPS25, DNAJC14, SCML2, MXI1, DDAH1, KIF2B, DIMT1, RABGAP1L, FAM32A, MLLT1, WDR33, POLR2G,
SEPHS2, ATOSB, SMIM44, TANK, SLC38A10, ZNF76, ABTB1, RBBP8NL, RPAIN, PNO1, RNF125, P2RX6, BCL2L1, CERS6, STON2, NMD3, OSER1, MPP3, LARP4B, MRPL23, NOVA1, SMDT1, ATF3, GFPT1, ERMP1,
NPPB, PIGO, KCNC4, MAK16, A2M, CCDC127, JADE3, STX17, SGF29, HEXD, AHDC1, NCOA4, BIRC2, TRIB3, PPID, KXD1, RPL4, BTNL8, INCENP, XPO6, RPP30, UTP15, SH3PXD2B, TIFA, GYG2,
MTDH, BCL9L, ZNF577, STX16, ADIPOR1, MS4A8, CCDC61, CCNB2, LRP12, CIB2, GAD1, ACTL7A, NFATC3, WASL, BMAL1, MPHOSPH8, UBE2M, ZSWIM1, EP400, RPP25L, TRIM69, CCDC12, SRPK2, ATP2B1, ATOSA,
ANAPC11, RIOX2, NUP188, ACTN1, ALYREF, METTL1, ACTN4, ZNF207, FBXO11, RPL18A, REG1A, REG1B, OSR1, GPR157, ADIPOR2, WDR18, RPL7A, NOAZFP, NSA2, DENND1C, SNX30, TNFRSF21, GTF3C1, SIGIRR, FEN1,
ACVR1, PXMP4, UTP3, PHLDA2, LRRC40, ZNF678, CYP20A1, NOL11, RIOK1, DCAF10, PFKFB4, PBDC1, BEGAIN, RRP12, B3GNT5, DDX27, TMEM140, ZNF320, COX10, TACC2, MED16, CCDC149, ATPAF1, GSKIP, KRCC1,
VEPH1, PDRG1, OSGIN2, LSM7, ZNF669, KREMEN2, ADM, BNIP2, ATP6V1F, CPNE1, FRAS1, ATP13A3, IFI27L2, WDR36, UTP23, DTX3, MBIP, RPN1, SNAPIN, RPL21, BCAM, ACTA2, QTGAL, BUD23, NAXD,
GRAMD2A, CRAMP1, CASTOR1, RMP64, DDX28, ACADVL, SHC1, KANSL2, TEX35, RRP7A, BTN3A3, TXN2, CASP6, ZNF277, NCAPD2, FAM174C, MAP1S, VILL, WDFY3, SNX16, APEX2, ZDHHC7, RHOF, NPM3, NUAK1,
ABCC8, RNASEH1, TRMT6, ARFIP2, ABHD14B, CADPS2, WDR12, IDI1, AFF4, TCERG1, CAMLG, TBC1D9B, PBXIP1, SLC7A5, CCDC82, RPS6KA3, TBX18, PRSS12, BMPR1B, SFTPA2, LAMB3, HDDC2, LEUTX, CAB39, FNDC9,
AS3MT, TMEM187, AMDHD2, KIF1B, CCDC38, CRIP2, ARPP21, SENP3, SNX5, NUDT8, ZBTB43, TRO, GOLGA3, RBBP5, DEPDC7, RPL18, PPM1E, PPM1B, HSPA12B, NIN, TMEM35B, XPC, SERPINB1, CIPC, NUDT16,
PDCD7, AGPAT4, SPOCD1, LOC102724560, FAU, RTF2, KYAT3, CHCHD1, FRMD8, MED27, HINT3, DLGAP3, ACTN2, EFCAB14, ZNF140, VWA3B, RPS26, RPS23, KIF3B, SLAIN2, SLC6A17, SMIM20, MALT1, CALML5, ZXDC,
CECR2, PTPN6, YEATS4, DNHD1, CDK12, TLK2, RBM3, DENND5B, TNFAIP8L2-SCNM1, ABCF3, CATSPERQ, RNF213, RBM18, P3H1, CYB5R1, BAZ1B, SIX1, SRSF5, SLC25A15, DMTF1, FAR2, ATF7IP2, MRPS31, KIF5C, SELENOH,
THAP12, PCNX4, SMIM29, MKNK2, TMEM154, PDZD8, GRB2, PRMT5, CTU2, DNTTIP1, SMC6, R3HDM2, IRAK4, KIAA1586, RASSF4, CDK5RAP3, RECQL5, LRIG1, TRIM3, AKTIP, FBXO43, NUP153, RSPH4A, MCL1, SCAF11,
FKBP5, EFCAB13, AGPS, AMPD3, SBNO1, UBXN11, TSLIG3C, RNFT1, ZNF404, SLIT2, ELL3, DNAJA2, MMP24, DRGX, ZNF354A, SRP14, DNAL4, SLC7A10, MIX23, REXO5, EEIG2, TBCK, AATF, SMAD7, MED8
